Organism: Homo sapiens
Source: ENCORI (starBase), predicted sites supported by Argonaute CLIP-seq

Targets (672):
NUDT11, POU2F2, KDELR2, IPO7, SORL1, TNFRSF10B, SDC2, MMP16, FOXJ2, SPRED1, RNF103-CHMP3, BIRC6, ZNF217, LRIG3, PTEN, G3BP1, PLAGL2, CRTC3, AGO4, FOXF2, VGLL3, B4GALT5, ZFHX3, BTBD19, WDFY2,
HIPK3, GDA, ZEB1, KAT6B, SRPX, PSMA1, MYLK, ALG10, YRDC, TIMP3, NEO1, SNX8, SLC23A2, MAPK8, DCAF17, ADGRL4, WEE1, SELENOW, SEL1L3, RHOT1, STK25, SCARB2, RPE, EMC1, MLEC,
MAP1B, AC022384.1, EMSY, MARF1, A2M, SLC30A9, TANC2, KMT2C, NKRF, CSRNP2, COL2A1, CDC14B, TOR1AIP2, IREB2, RPS23, CARD10, CAMLG, ANKFY1, OTULIN, RAPH1, RHOJ, ISG20L2, DNAJC5, UBN2, SOD2,
REEP4, WASF3, ATP8B1, POGK, SATB1, TMEM18, AGO1, TUFT1, RCHY1, PIGM, NDUFA10, FBXO30, PAK1, RBM12, C4orf46, RNF11, DICER1, SYNCRIP, PROCR, AC018523.2, SPOCK2, ZNF526, CLK4, CTSF, RAB7A,
ZNF286A, SLC29A1, DTX3L, RTL6, FOXN2, NSD2, USP21, TBC1D22B, KLF6, NPTX1, ZNF500, KIF1C, APP, HSPB8, ZDHHC17, PLEKHB2, SLC41A1, GDI1, NUDT21, GAN, NPR3, GOLGA7, DRG1, RERE, FOXK1,
LRFN1, TNS1, AFF4, KHNYN, TATDN2, RPA1, MGAT5, TBL1X, NUDCD3, NFAT5, ATXN2, PGP, CPEB4, KSR2, INHBB, NCAM1, SPAG9, COXFA4, VAMP2, EPHA4, STX6, ADGRL2, PRKAA2, NF2, CEP68,
LRIF1, MAPRE1, RBM23, COL8A1, FLVCR1, GTF3C4, RABGAP1, ZNF772, CELF1, DSTN, CGGBP1, MYOF, FAR1, NFIA, BRWD1, NXPH1, RCBTB1, AMER1, GASK1B, ZBTB4, SETD7, EFNA5, SLITRK4, ZDHHC20, HNRNPUL2,
DPP8, ATP13A3, COL6A3, CCNA2, BAALC, UNC119B, TRNT1, C2CD2, DDX50, KLC1, NBAS, NAV1, PRLR, AL358113.1, FAM168B, NRXN2, PDS5A, COPS2, RPRD2, EIF2AK2, RNF217, REV3L, AMMECR1, SLC39A14, UBE2J1,
TTC14, MTUS1, GOLT1B, ARMCX5-GPRASP2, CDC25B, ZNF177, MADD, QSER1, TNRC6B, MINDY2, SMAD9, CCDC90B, ADORA2B, WDR37, MMGT1, ONECUT2, DTD2, PDE4D, FOXJ3, ATP6V0B, LUM, CDIPT, HNRNPU, PHLDB1, GCN1,
ERRFI1, ICE1, KDM7A, CDCA3, ADA, ERO1A, DOCK1, ATP6V1C1, PSEN1, PDXK, SLC7A1, RSF1, RAB10, CYBRD1, ANKRD1, PATL1, TMPO, HMGCLL1, IBTK, TNFRSF17, ARF4, RUSC1, GINS1, ZFR, KIF3A,
NUP133, MID1IP1, PPP2R1B, FNBP1L, ZMYM4, SOX12, TTC3, BEX4, PARG, SPOPL, GPRASP3, LIX1L, OSBPL8, DPY19L3, MECP2, NF1, GRIA4, TMEM242, METAP1, DESI2, MAP3K3, KIF1A, EEIG1, GALNT17, NR5A2,
HIF1AN, TMX3, AFF1, LONRF2, TARDBP, NR4A3, ZNF592, DGCR2, TNKS, CDKN2AIP, AKAP11, USF3, TPMT, HMOX1, CELF2, ORC2, ACTR6, SPCS3, MRPL32, CALM1, ADAR, GCLM, MTF2, MTAP, CHMP3,
PAFAH1B1, NACA, D2HGDH, ATP8A1, NAV2, FOXN3, MEGF9, KIF3B, IQGAP1, SOX13, DNAJC18, THBD, VPS26B, USP9X, TLE3, PAPSS2, FBXW8, KLHL14, TMEM154, STX7, CHD7, OPA1, ZDHHC8, ZNF207, CISH,
UBE2QL1, AHR, FEZ2, GRIA1, ARSB, UBE2V2, FLRT2, NACC2, LARP4B, SLC30A3, USP31, FBXW11, ATP11A, LNPEP, WWC2, MAFK, DENND1A, ELP2, MTMR9, TJP2, HIPK1, ZMAT1, TBC1D16, VPS13D, PRKAR1B,
FEN1, PHLPP2, GJC1, ERMN, SRSF1, MAZ, PTPN1, CAMK2N1, SUPT20H, GLCCI1, POFUT3, NIPA1, GDAP1, GUCY1A2, MTMR4, C14orf119, SLC38A2, EEA1, PDPR, CSNK2A1, RNF145, LOXL2, ABHD17B, MALL, PHF21A,
CCDC6, MPP2, MRTFB, ZNF350, MED22, TSPAN14, NRXN3, RSBN1L, HSPA8, GCNT2, CLCN4, TIAM1, VRK3, IQSEC1, CAMK2B, TUB, TMEM106B, CADM2, NR2F2, PRDM1, EMP3, ATP5MC3, AP3M1, ZNF275, EDIL3,
CRACDL, TMOD2, RFX3, MOB1A, PPP2R2A, HDLBP, FBXO42, DYNC1LI2, DUSP4, PIP4K2A, GLRX5, CDH11, KLF7, PRTG, IBA57, MAFG, PDPN, HK1, TUBGCP3, RPS24, ZBTB21, PEX26, IKZF1, IKZF2, ERLEC1,
VKORC1L1, ABL2, DAG1, UGGT1, SETD1B, CBL, ATP8B2, EIF4G1, ATAD1, BNIP2, MARS2, RBM26, HELZ, SLC17A7, HECA, TM9SF2, RABL3, CD99L2, AP2B1, RNF152, SFT2D1, PROX1, MET, KCNT2, CENPI,
FZD5, CNNM4, ZNF559-ZNF177, CARNMT1, WWC3, CARD8, RAB21, ZNF22, DUSP6, ASH1L, CLASP2, SMG7, MIMS1, CDK2AP2, SMIM3, SPIB, CLIP1, PCNX1, MTCH1, PSAP, LYSMD3, PMEPA1, POLR2M, LMO4, LARP1,
MAPK9, DDHD1, NR3C1, CDKN1A, SNPH, SERPINE1, ATM, KLHDC2, MYH9, SYT17, KCTD10, CUL2, ADAT1, MBOAT2, ZXDB, GRWD1, NSUN2, PRKCD, SSH2, AP1S3, EIF3E, RB1, COL13A1, SNX17, COMMD2,
ATXN3, GNAL, CCDC28B, MYO5A, ADAM22, MYH10, CADM4, TMEM50A, CTSC, NPC1, FAM133B, VPS41, IL6R, EIF2B1, ATP9A, PTPN4, DEK, FZD4, SLC1A2, MRPL42, SCAMP5, PLXNA3, MAPK14, ZNF257, KIAA0513,
ZNF493, KCNJ8, CXCL6, RABEP1, DPYSL2, MOB3B, LSM14A, PPP1R3D, NOL4L, CXCL12, ERBB4, FRMD4A, MSL2, FBXO21, FNDC3B, SMAD5, AMOTL2, UBQLNL, IL11, LIN7C, IPO9, PPP1R15B, PIP5K1C, METTL23, MAP2K6,
TK2, SEMA7A, SRGAP1, ZNF460, PDCD10, RUBCN, SH3PXD2A, CUL4A, TRAK1, CPNE8, AC093884.1, ARL4D, UGDH, BMP2K, TEAD1, TUBE1, MACC1, SAR1B, CSNK1A1, KPNA1, CTDSPL2, ATXN1, TRUB1, BCOR, SDHA,
AL139300.1, SERP1, NFATC3, TET2, USP22, RAB5A, SLC35F2, SLC35E2B, KMT2A, CTNNA1, COPA, LPP, VPS36, TMEM263, ZNF555, GINS3, CCK, OSBPL11, ATP1B1, HELLS, TNC, MTF1, PSMG4, KCNJ10, KCTD2,
CHMP5, KLHL21, ANTXR2, SPRY4, HIPK2, BDKRB2, GUCY1B1, ARPIN, PLXNC1, TCF12, ST8SIA3, TMED4, MFSD1, SERTAD3, ZSCAN25, ARL2BP, SAP130, VCF1, TLCD3A, LSM11, MAN1A1, CRYZL1, STX3, SLC30A1, PCDH18,
WDFY3, ATG12, HMGB3, KDR, JMJD4, AC015813.2, LBH, YTHDF1, ESYT2, FAM13C, ITGB8, NIPA2, SLC43A3, BCCIP, SOCS2, AK4, CEP97, MBNL3, TRAM2, CLDN1, EDN1, TBX3, CAMK2D, BCLAF1, AQP4,
RNGTT, DUSP3, SREK1, UBQLN2, VEZF1, TMEM33, TAB3, ADARB1, GFPT1, PGR, ABHD2, HNRNPD, SEPTIN2, NDC1, CDC42SE2, EFHD2, CMTM6, P4HA1, PFKFB2, SLC5A3, PFN2, MPZL1

microRNA: hsa-miR-642b-3p
